FAM162A
Homo sapiens, miEAA, miRTarBase mature

microRNAs (14):
hsa-miR-1247-3p, hsa-miR-139-3p, hsa-miR-139-5p, hsa-miR-219b-3p, hsa-miR-302f, hsa-miR-3160-3p, hsa-miR-377-5p, hsa-miR-4487, hsa-miR-455-3p, hsa-miR-558, hsa-miR-6086, hsa-miR-6499-3p, hsa-miR-6516-5p, hsa-miR-6746-5p
